microRNA set: Il1r1
Species: Mus musculus
Database: miEAA, miRTarBase mature

microRNAs (4):
- mmu-miR-324-3p
- mmu-miR-703
- mmu-miR-135b-5p
- mmu-miR-205-5p
